Kinase: ALK (ALK receptor tyrosine kinase)
Species: Homo sapiens
Database: PTMsigDB
Category: kinase substrate sites from in vitro kinase-to-phosphosite screens

Substrates and sites (111):
- SCAMP3 (secretory carrier membrane protein 3): Y35
- SND1 (staphylococcal nuclease and tudor domain containing 1): Y109
- PPP1R2 (protein phosphatase 1 regulatory inhibitor subunit 2): Y148
- RPS16 (ribosomal protein S16): Y82
- RNPS1 (RNA binding protein with serine rich domain 1): Y168
- STK4 (serine/threonine kinase 4): Y433
- UQCC2 (ubiquinol-cytochrome c reductase complex assembly factor 2): Y30
- TLN1 (talin 1): Y127
- CMBL (carboxymethylenebutenolidase homolog): Y165
- ACBD3 (acyl-CoA binding domain containing 3): Y492
- RPLP2 (ribosomal protein lateral stalk subunit P2): Y3
- PKP3 (plakophilin 3): Y176
- RRM1 (ribonucleotide reductase catalytic subunit M1): Y232
- IRS2 (insulin receptor substrate 2): Y823; Y742; Y919; Y632
- RPSA (ribosomal protein SA): Y156
- GBE1 (1,4-alpha-glucan branching enzyme 1): Y173
- DPH6 (diphthamine biosynthesis 6): Y97
- CAVIN1 (caveolae associated protein 1): Y116
- TXNRD1 (thioredoxin reductase 1): Y277
- SHMT1 (serine hydroxymethyltransferase 1): Y34
- POLR2I (RNA polymerase II subunit I): Y111
- DSG2 (desmoglein 2): Y968
- CLINT1 (clathrin interactor 1): Y159
- ARHGEF10 (Rho guanine nucleotide exchange factor 10): Y1244
- RPL4 (ribosomal protein L4): Y264
- NRAS (NRAS proto-oncogene, GTPase): Y157
- LUZP1 (leucine zipper protein 1): Y414
- RHOG (ras homolog family member G): Y32
- PSMD9 (proteasome 26S subunit, non-ATPase 9): Y41
- UPF3B (UPF3B regulator of nonsense mediated mRNA decay): Y117; Y429
- LRRFIP1 (LRR binding FLII interacting protein 1): Y541
- RAB1B (RAB1B, member RAS oncogene family): Y5
- HNRNPR (heterogeneous nuclear ribonucleoprotein R): Y431
- EMD (emerin): Y161
- RPL18A (ribosomal protein L18a): Y63
- DNAJC2 (DnaJ heat shock protein family (Hsp40) member C2): Y90
- GARS1 (glycyl-tRNA synthetase 1): Y453
- ARHGAP5 (Rho GTPase activating protein 5): Y1109
- SPTBN1 (spectrin beta, non-erythrocytic 1): Y1730
- TUT7 (terminal uridylyl transferase 7): Y33
- DENR (density regulated re-initiation and release factor): Y27
- STAT3 (signal transducer and activator of transcription 3): Y705
- INPPL1 (inositol polyphosphate phosphatase like 1): Y1135
- DSTN (destrin, actin depolymerizing factor): Y82; Y85
- FHL1 (four and a half LIM domains 1): Y117
- H0Y6A0: Y196
- DBI (diazepam binding inhibitor, acyl-CoA binding protein): Y29
- PSMC5 (proteasome 26S subunit, ATPase 5): Y113
- O15320-8: Y439
- CHERP (calcium homeostasis endoplasmic reticulum protein): Y903
- YARS1 (tyrosyl-tRNA synthetase 1): Y134
- SAP30BP (SAP30 binding protein): Y149
- TIMM44 (translocase of inner mitochondrial membrane 44): Y435
- UPF1 (UPF1 RNA helicase and ATPase): Y947
- TBL1XR1 (TBL1X/Y related 1): Y446
- BCLAF1 (BCL2 associated transcription factor 1): Y784
- MATR3 (matrin 3): Y250
- H2BC21 (H2B clustered histone 21): Y38
- AP1AR (adaptor related protein complex 1 associated regulatory protein): Y110
- POLR2B (RNA polymerase II subunit B): Y845
- RPS26 (ribosomal protein S26): Y62
- PPP5C (protein phosphatase 5 catalytic subunit): Y119
- PABPC4 (poly(A) binding protein cytoplasmic 4): Y297
- SERBP1 (SERPINE1 mRNA binding protein 1): Y207
- HNRNPA3 (heterogeneous nuclear ribonucleoprotein A3): Y338
- EIF4A3 (eukaryotic translation initiation factor 4A3): Y155
- FLNB (filamin B): Y1407
- HDLBP (high density lipoprotein binding protein): Y358
- PKP4 (plakophilin 4): Y415
- FUNDC1 (FUN14 domain containing 1): Y18
- PHLDB2 (pleckstrin homology like domain family B member 2): Y851
- ACP1 (acid phosphatase 1): Y143
- CASP8 (caspase 8): Y439
- H2BC13 (H2B clustered histone 13): Y38
- HTATSF1 (HIV-1 Tat specific factor 1): Y650
- TJP1 (tight junction protein 1): Y669; Y1274; Y1275
- IK (IK cytokine): Y114
- IQGAP1 (IQ motif containing GTPase activating protein 1): Y1526
- CTNND1 (catenin delta 1): Y334; Y335
- EIF3C (eukaryotic translation initiation factor 3 subunit C): Y148
- ACLY (ATP citrate lyase): Y682
- ACTR3 (actin related protein 3): Y16
- LRPAP1 (LDL receptor related protein associated protein 1): Y246
- SNRNP70 (small nuclear ribonucleoprotein U1 subunit 70): Y146
- CDK11B (cyclin dependent kinase 11B): Y449
- EML4 (EMAP like 4): Y226
- AIP (AHR interacting HSP90 co-chaperone): Y203
- TTC4 (tetratricopeptide repeat domain 4): Y129
- OSBP (oxysterol binding protein): Y767
- CDK6 (cyclin dependent kinase 6): Y24
- E9PLY5: Y23
- TTC1 (tetratricopeptide repeat domain 1): Y280
- MYH9 (myosin heavy chain 9): Y754
- PIK3C2A (phosphatidylinositol-4-phosphate 3-kinase catalytic subunit type 2 alpha): Y73
- CCT4 (chaperonin containing TCP1 subunit 4): Y449
- RBM3 (RNA binding motif protein 3): Y118
- SPART (spartin): Y628
- LDHB (lactate dehydrogenase B): Y240
- RBM17 (RNA binding motif protein 17): Y194
- FDFT1 (farnesyl-diphosphate farnesyltransferase 1): Y14
- FLNA (filamin A): Y1519
- EPB41L2 (erythrocyte membrane protein band 4.1 like 2): Y623
- DLG1 (discs large MAGUK scaffold protein 1): Y709
- P31941-2: Y118; Y124
- LTV1 (LTV1 ribosome biogenesis factor): Y301
- EDC3 (enhancer of mRNA decapping 3): Y225
- HSPB1 (heat shock protein family B (small) member 1): Y133
- EEF1A2 (eukaryotic translation elongation factor 1 alpha 2): Y29
- MRPL40 (mitochondrial ribosomal protein L40): Y199
- HMGB1 (high mobility group box 1): Y16
- RBM4 (RNA binding motif protein 4): Y37
